# polysaccharide

Organism: Homo sapiens
Source: Harmonizome dataset GeneRIF Biological Term Annotations
Set type: biological term
Association: gene-biological term associations from literature-supported statements describing functions of genes
Measurement: association by literature curation

A biomacromolecule consisting of large numbers of monosaccharide residues linked glycosidically. This term is commonly used only for those containing more than ten monosaccharide residues. (Chemical Entities of Biological Interest Ontology, CHEBI_18154)

Genes (23):
F10, PRKCD, BCL2L1, IL7, MAPK12, PRKCA, EIF4E, LGALS3, VEGFA, PF4, B3GAT1, GLB1, HPSE, NFKB1, PRKCE, CXCL8, TLR4, FCN3, SIGLEC9, MAPK1, TLR2, HLA-B, IL6
